ICD10:L6
Homo sapiens, DISEASES (Jensen lab), knowledge channel; confidence from 1 to 5

Genes annotated directly (2):
- APCS (amyloid P component, serum): confidence 4, AmyCo
- CDSN (corneodesmosin): confidence 4, AmyCo

Genes annotated directly: confidence 5, MedlinePlus (48):
- IL2 (interleukin 2)
- TSBP1 (testis expressed basic protein 1)
- LTA (lymphotoxin alpha)
- IL2RA (interleukin 2 receptor subunit alpha)
- HSPA1B (heat shock protein family A (Hsp70) member 1B)
- AR (androgen receptor)
- CYP27B1 (cytochrome P450 family 27 subfamily B member 1)
- IL4 (interleukin 4)
- IKZF4 (IKAROS family zinc finger 4)
- TNF (tumor necrosis factor)
- HLA-A (major histocompatibility complex, class I, A)
- KLRK1 (killer cell lectin like receptor K1)
- HLA-DQA2 (major histocompatibility complex, class II, DQ alpha 2)
- PTPN22 (protein tyrosine phosphatase non-receptor type 22)
- ULBP3 (UL16 binding protein 3)
- FLG (filaggrin)
- HLA-C (major histocompatibility complex, class I, C)
- BTNL2 (butyrophilin like 2)
- IL1RN (interleukin 1 receptor antagonist)
- NOS3 (nitric oxide synthase 3)
- HLA-DQB2 (major histocompatibility complex, class II, DQ beta 2)
- IFNG (interferon gamma)
- RAET1L (retinoic acid early transcript 1L)
- HLA-DQB1 (major histocompatibility complex, class II, DQ beta 1)
- HLA-DRB1 (major histocompatibility complex, class II, DR beta 1)
- CLEC16A (C-type lectin domain containing 16A)
- HLA-DRA (major histocompatibility complex, class II, DR alpha)
- RSPO4 (R-spondin 4)
- TLR1 (toll like receptor 1)
- ERBB3 (erb-b2 receptor tyrosine kinase 3)
- MIF (macrophage migration inhibitory factor)
- AIRE (autoimmune regulator)
- MICA (MHC class I polypeptide-related sequence A)
- HLA-DMB (major histocompatibility complex, class II, DM beta)
- MTHFR (methylenetetrahydrofolate reductase)
- CTLA4 (cytotoxic T-lymphocyte associated protein 4)
- STX17 (syntaxin 17)
- HLA-DRB5 (major histocompatibility complex, class II, DR beta 5)
- FZD6 (frizzled class receptor 6)
- NOTCH4 (notch receptor 4)
- CCL2 (C-C motif chemokine ligand 2)
- ICOS (inducible T cell costimulator)
- IL13 (interleukin 13)
- IL1B (interleukin 1 beta)
- TRAF1 (TNF receptor associated factor 1)
- HLA-DQA1 (major histocompatibility complex, class II, DQ alpha 1)
- PRDX5 (peroxiredoxin 5)
- IL16 (interleukin 16)
